KIF27
Homo sapiens, Harmonizome dataset Pathway Commons Protein-Protein Interactions

kinesin family member 27. This gene is a member of the KIF27 (kinesin 4) sub-family of the mammalian kinesin family. The gene is an ortholog of the Drosophila Cos2 gene, which plays an important role in the Hedgehog signaling pathway. The encoded protein contains an N-terminal motor domain which includes nucleotide-binding and microtubule-interacting regions, a stalk domain containing a predicted coiled coil motif and a C-terminal tail domain. Alternatively spliced transcript variants have been observed for this gene. Pseudogenes associated with this gene are located on chromosome 9. [provided by RefSeq, Dec 2012] (NCBI Entrez Gene Database, 55582)

Link: http://www.ncbi.nlm.nih.gov/gene/55582
Set type: interacting protein
Association: protein-protein associations from low-throughput or high-throughput protein-protein interaction data
Measurement: association by data aggregation

Genes (529):
ATRX, NUP37, BRIX1, KPNB1, U2AF2, MSH6, PLK1, EXOC5, RPS3, CDKN2AIP, KIFBP, COPS5, MBD3, PARP4, PLEC, PABPN1, RPL12, SMC2, PCF11, LIMS1, EIF3H, XRCC6, PSMC3, ACTR2, DDX39B,
HNRNPU, INTS13, TRAP1, NFIC, TRIM28, SMARCE1, MORF4L1, CAND1, DHX15, CPNE3, U2SURP, SEC31B, BUB1, CHD8, SMC3, RBMX, POLE, HSPA12A, BCAS2, SEC23B, SF3A3, GSPT1, CKAP5, ANAPC1, RPS14,
BLM, ILF3, GTPBP4, AURKB, DYNC1H1, PIK3R4, NSF, EIF2S2, MYO15B, HNRNPA0, AURKA, EXOSC10, RPL8, PARVA, TCP1, SRSF5, SRSF6, UPF1, PDCD6IP, NUP155, MTA2, WDR33, RPL23A, NIBAN2, XRN2,
ZNF638, DDX19A, CDK3, CCNB1, PSMC5, SMCHD1, DDX17, UBE2M, IPO5, ROCK2, POLR2E, GTF3C4, AP1B1, USP48, GTF3C3, RPL31, IPO9, RBM10, NSUN5, SRSF7, COPB2, TLN1, BZW2, SPTBN1, SF3B2,
IK, ADNP, SMARCC2, MAP2K7, FASN, RIF1, CCT5, TMPO, ATM, EIF3L, FHOD1, RIOK1, SMARCC1, DDX3X, HNRNPK, PKN2, TUFM, DRG1, TTK, AFG2A, PPP2R1A, SMC4, DNM1L, PFKP, UBE2N,
DOCK2, KHDRBS1, MAGED2, SF3B3, PSMC6, SRSF2, CSE1L, RPL7A, HNRNPH1, BCLAF1, PFKM, DDX46, HNRNPF, TRIP12, UBE2Q1, METTL13, TUBG1, LRRC47, BZW1, CDC27, STAG1, DCTN2, POGZ, IQGAP1, CPSF1,
CAPZA1, HBS1L, VASP, EFTUD2, NDC80, NUDC, BUB3, SMARCD1, PAK1, HSPA8, CDC5L, NUP153, PAK4, SART1, EIF2S1, ABCF3, LRRC40, PRKAG1, WDR5, YY1, WAPL, PUF60, XPO6, ARID1A, BAZ1A,
UCHL5, NIPBL, INTS3, NOLC1, TIAL1, CPSF3, CLP1, HNRNPA1, CAPG, U2AF1, AFG2B, ACTR1A, RPL22, TUBA3E, VRK1, FUS, RAD21, DYNC1LI2, HLTF, GTF3C2, DSP, TOX4, HSPB1, KIF11, ETF1,
TUBB3, EIF4G2, ORC2, NR2C2, NUCLEOLIN, RAD50, TUBB1, SNRPD3, FIP1L1, KMT2D, SF3A1, PHGDH, OXSR1, UBA5, RFC2, HIRA, RTCB, THOC1, NUF2, DDX21, ANXA7, TRIP13, PRPF6, RNF2, SRRM2,
CHERP, MED4, EIF5B, PSMC2, EXOC1, DNM2, SND1, RFC4, HIP1R, BABAM1, TRUB1, HNRNPA2B1, MLKL, AQR, KPNA1, API5, NCAPD2, CCT8, NCAPG, OLA1, ETV6, DDX39A, ELAVL1, ARAP1, PBRM1,
RING1, CCT7, LDLRAP1, SUPV3L1, PSMD3, MDN1, CCT6A, SRP68, CUL1, PRKDC, KPNA2, RPLP0, HDAC1, APBB1IP, RPL36, GSDME, TUBA4A, PTBP1, HDLBP, SNW1, NCAPH, RBM17, EXOC2, PAXIP1, GEMIN4,
DDX19B, FANCI, CHD7, SNRNP200, SMARCA2, SUGT1, PSMD11, EEF1A1, CHD4, RALY, MVP, SEPTIN7, AHNAK, RCOR1, NBN, DDX23, CHD1L, MSH2, RBBP7, TAF12, CTNNA1, EIF3E, PWP1, RBM39, EIF4A1,
ILF2, DDX42, VIM, PRPF40A, RANBP2, RBM45, DEPDC7, PPP2R1B, BUB1B, GATAD2B, UNC45A, TUBB, HNRNPM, SRP72, POLR1C, G3BP2, PARVB, ACTL6A, NELFB, HNRNPD, KIF21A, TBL1XR1, POLR2A, WDR18, PKP3,
PICALM, ABCF1, SRP54, PSMD1, CCNT1, POLD1, ILK, RACGAP1, TAOK1, CTTN, SMARCB1, PABPC1, SHROOM3, SMARCA5, RAE1, CCT3, CPSF2, RPS19, SETX, BRD8, COPS6, EEFSEC, DIDO1, YTHDC2, HSPD1,
DIAPH3, CDK12, PSMC4, FERMT1, SHOC2, FYTTD1, CHD3, EIF4A3, CSK, EIF3G, COPB1, SCYL2, SNRNP70, HSP90AA1, NACC1, DNAJA1, THRAP3, RBM4, SQSTM1, SRSF3, COPS3, BTAF1, DPF2, SMC1A, HSP90B1,
RPL19, DMAP1, COPG1, SF3B1, RBBP5, VPS33B, PCBP2, RUVBL1, ACTB, PSMD13, ARF5, ZNF326, COPG2, ARFGEF2, RPS18, ATR, RFC3, ENAH, PELP1, RPS6KB2, TAF9, CCT2, GCN1, CPSF7, TUBGCP3,
UPF2, ORC3, CDK9, DDX1, SNRNP40, PSMC1, ARF4, TWF1, RPS6KA4, SNUPN, DCTN1, SEH1L, WIZ, YBX3, EXOC3, EPS8L2, EBNA1BP2, MAP2K2, RPS25, PPP1CA, NRF1, EXOC4, TSG101, EHD1, ANLN,
TARDBP, CHEK1, UBL4A, ARCN1, SYNCRIP, EIF2S3, HSPA5, HELLS, SRRM1, PSMD12, TUBB4B, PLRG1, RBM15, TUBGCP2, HDAC2, HNRNPAB, AP3B1, RPL4, FUBP1, HSP90AB1, MORF4L2, THOC2, KIF2C, DDX5, GNA14,
LMNA, PRPF8, CDK1, SEPTIN9, EHD4, CPSF4, HTATSF1, SRSF11, MLH1, NCOR2, PUM2, LUC7L2, RPL3, EIF3I, GTF3C1, COPA, SFPQ, GATAD2A, NONO, PURA, MAP2K3, CCT4, GULP1, CNOT1, INTS1,
SMN2, SPTAN1, SYMPK, MRE11, NELFCD, ARHGEF1, GTF2I, DIAPH1, MATR3, RBM14, NCOR1, FEN1, KDM1A, LRWD1, SRSF1, CDC73, EPPK1, DOCK1, PRPF19, ACIN1, DDX41, USP39, SMARCAD1, HNRNPC, EXOC7,
RUVBL2, CDC23, SF3B4, SRP19, MAD1L1, PNN, INTS12, SNRPB2, DNAJC13, DHX8, NR2F6, DHX9, CSTF3, CDC16, ARHGEF2, NR2F2, PDLIM7, RFC5, KTI12, EXOSC6, PSMD2, RANGAP1, HNRNPA3, RPL13, MYH9,
RAD18, BCL7C, KIF4A, HNRNPR
